Hematopoietic JURKAT BTO:0000661 Low coverage proteome bortezomib R3
Homo sapiens, Enrichr library ProteomicsDB 2020

Set type: proteins with high abundance in a cell line or tissue by mass spectrometry
Resource: https://www.proteomicsdb.org/

Genes (176):
ABRACL, ACAT2, ACOT7, ACTB, ACTG1, ACTL6A, ACTR1A, ADA, ADAT1, AHDC1, AIP, ALYREF, ANP32A, AP5B1, ARHGAP31, ARHGAP39, ARHGDIB, ARHGEF6, BARD1, BCOR, BID, BOLA2B, CACYBP, CAPZA1, CARHSP1,
CASP2, CASZ1, CBFA2T2, CCT2, CCT3, CCT4, CCT5, CCT6A, CCT7, CCT8, CDK6, CNBP, CSPP1, DAZAP1, DDX5, DNAJA1, EIF1, EIF5A, EPC1, ERH, EVI5, EXOSC2, FAAP100, FARSA, FBL,
FBXO11, FCER1G, FKBP1A, FUS, G3BP1, GAMT, GAPDH, GLRX, GTF2IRD1, HADH, HAGH, HAT1, HINT1, HNRNPA1, HNRNPA2B1, HNRNPA3, HNRNPD, HNRNPH1, HNRNPK, HNRNPL, HNRNPU, ITGB8, KDM6A, LARP6, LATS1,
LCK, LDHB, LEF1, LMTK2, LSM1, LSM3, LSM5, LYST, MAGOHB, MANSC1, MCM4, MCM7, MTPN, NAF1, NDEL1, NFYA, NPM3, NUDC, PABPN1, PAFAH1B3, PAICS, PAK2, PCBP1, PCBP2, PCNA,
PFN1, PHF12, PHF21A, PIN1, PLXNA2, POLI, POMP, PPA1, PPP2R1B, PRKAB1, PRPF19, PSMA5, PSMB7, RAC2, RAD51, RAN, RANBP1, RBBP4, RBM3, RBM4, RBMX, RCC1, REST, RGL2, RNASEH2C,
RNF138, RPL10, RPL11, RPL32, RPS12, RPS27A, RPS29, RPS5, RPSA, RUNX1, SATB1, SENP6, SEPTIN6, SH2D1A, SIK2, SMNDC1, SMYD3, SNRPF, SNU13, SNX14, SREBF2, SRSF2, SRSF3, STARD13, STMN1,
STMN2, TAF15, TBX3, TCF12, TCP1, TNRC18, TNRC6C, TPCN1, TRERF1, TRIM4, TTC21B, TUBAL3, TUBB, TUBB8, TYMS, U2AF1, U2AF2, UBE2L6, USP40, VAT1, WDR1, XRCC6, YBX1, ZAP70, ZBTB2,
ZC3HAV1L
